GO term: protein homotetramerization
Species: Bos taurus
Database: Gene Ontology annotations
Description: The formation of a protein homotetramer, a macromolecular structure consisting of four noncovalently associated identical subunits.
Identifier: GO:0051289
Synonyms: protein homotetramer assembly; protein homotetramer biosynthesis; protein homotetramer biosynthetic process; protein homotetramer formation
Parent terms: is a protein homooligomerization; is a protein tetramerization
Aspect: biological process
Evidence codes: IBA biological aspect of ancestor; IDA direct assay; IEA electronic annotation; ISS sequence or structural similarity

Genes annotated directly (2):
- ATP5IF1 (ATP synthase inhibitory factor subunit 1): involved in, IDA PMID:18687699
- LOC112443696 (glycine N-methyltransferase): involved in, IBA

Genes annotated directly: involved in, IEA; ISS (6):
- ACACA (acetyl-CoA carboxylase alpha)
- ALDH9A1 (aldehyde dehydrogenase 9 family member A1)
- HSD17B10 (hydroxysteroid 17-beta dehydrogenase 10)
- ITPR3 (inositol 1,4,5-trisphosphate receptor type 3)
- SHMT1 (serine hydroxymethyltransferase 1)
- SHMT2 (serine hydroxymethyltransferase 2)

Genes annotated directly: involved in, IEA (25):
- HCN1 (hyperpolarization activated cyclic nucleotide gated potassium channel 1)
- OSBPL2 (oxysterol binding protein like 2)
- UPB1 (beta-ureidopropionase 1)
- A0AAA9S9T4
- ALDH1A2 (aldehyde dehydrogenase 1 family member A2)
- KCNT1 (potassium sodium-activated channel subfamily T member 1)
- CRTC3 (CREB regulated transcription coactivator 3)
- APPL2 (adaptor protein, phosphotyrosine interacting with PH domain and leucine zipper 2)
- TRPM7 (transient receptor potential cation channel subfamily M member 7)
- ME1 (malic enzyme 1)
- CBR4 (carbonyl reductase 4)
- MCOLN1 (mucolipin TRP cation channel 1)
- ALDH1A3 (aldehyde dehydrogenase 1 family member A3)
- CBY1 (chibby 1, beta catenin antagonist)
- CRTC2 (CREB regulated transcription coactivator 2)
- THG1L (tRNA-histidine guanylyltransferase 1 like)
- GRIA3 (glutamate ionotropic receptor AMPA type subunit 3)
- KCNN4 (potassium calcium-activated channel subfamily N member 4)
- TRPM2 (transient receptor potential cation channel subfamily M member 2)
- VASP (vasodilator stimulated phosphoprotein)
- TRPM4 (transient receptor potential cation channel subfamily M member 4)
- ICAM5 (intercellular adhesion molecule 5)
- CRYZ (crystallin zeta)
- CRTC1 (CREB regulated transcription coactivator 1)
- TRPA1 (transient receptor potential cation channel subfamily A member 1)

Genes annotated directly: involved in, ISS (5):
SSBP1, AQP4, ITPR1, TK1, KCNJ12

Genes annotated directly: involved in, ISS; IEA (6):
- KCNJ2 (potassium inwardly rectifying channel subfamily J member 2)
- AQP2 (aquaporin 2)
- SAMHD1 (SAM and HD domain containing deoxynucleoside triphosphate triphosphohydrolase 1)
- TDO2 (tryptophan 2,3-dioxygenase)
- USP16 (ubiquitin specific peptidase 16)
- APIP (APAF1 interacting protein)
